# abnormal behavioral response to morphine

Organism: Rattus norvegicus
Source: Rat Genome Database, Mammalian Phenotype annotations

any anomaly in the behavioral response induced by morphine, such as induced hyperactivity or stereotypic behavior

Genes whose perturbation gives this phenotype (1):
- Grm2 (glutamate metabotropic receptor 2): PMID:30283001

Further genes annotated to more specific terms (1):
Arc

Identifier: MP:0020159
Synonyms: abnormal behavioural response to morphine
Parent terms: is a abnormal behavioral response to addictive substance
Child terms with annotated genes: enhanced behavioral response to morphine (2)
